Organism: Homo sapiens
Source: Probes & Drugs

Targets (4):
- FGFR1 (fibroblast growth factor receptor 1): biochemical pActivity 6.44
- FGFR2 (fibroblast growth factor receptor 2): biochemical pActivity 6.62
- FGFR3 (fibroblast growth factor receptor 3): biochemical pActivity 6.14
- FGFR4 (fibroblast growth factor receptor 4): covalent; biochemical pActivity 8.29; cellular pActivity 8.29

Compound: PD234634
